Organism: Caenorhabditis elegans
Source: WormEnrichr library Phenotypes WormBase 2018
Set type: genes associated with a phenotype

Genes (13):
- che-12 (Crescerin-like protein che-12)
- che-14 (SSD domain-containing protein)
- che-3 (Cytoplasmic dynein 2 heavy chain 1)
- daf-10 (Intraflagellar transport protein 122 homolog)
- daf-6 (SSD domain-containing protein)
- dyf-2 (WD repeat-containing protein dyf-2)
- gpb-1 (Guanine nucleotide-binding protein subunit beta-1;WD_REPEATS_REGION domain-containing protein)
- heri-1 (Chromo domain-containing protein)
- osm-10 (Major sperm protein)
- osm-3 (Osmotic avoidance abnormal protein 3)
- osm-5 (Intraflagellar transport protein 88 homolog)
- osr-1 (TPR_REGION domain-containing protein)
- rgs-3 (RGS domain-containing protein;Regulator of G-protein signaling rgs-3)

Gene set: osmotic avoidance variant WBPhenotype:0000663
